Organism: Drosophila melanogaster
Source: Gene Ontology annotations
Aspect: cellular component
Evidence codes: IBA biological aspect of ancestor

Genes annotated directly (1):
- Bub3 (Bub3): part of, IBA

GO term: mitotic checkpoint complex
A multiprotein complex that functions as a mitotic checkpoint inhibitor of the anaphase-promoting complex/cyclosome (APC/C). In budding yeast this complex consists of Mad2p, Mad3p, Bub3p and Cdc20p, and in mammalian cells it consists of MAD2, BUBR1, BUB3, and CDC20.
Identifier: GO:0033597
Synonyms: MCC
Parent terms: is a nuclear protein-containing complex
